# delta14-sterol reductase activity (GO:0050613)

Organism: Homo sapiens
Source: miEAA, GO Annotations indirect mature

microRNAs (68):
- hsa-let-7b-5p
- hsa-let-7d-5p
- hsa-miR-101-3p
- hsa-miR-103a-3p
- hsa-miR-107
- hsa-miR-1278
- hsa-miR-128-3p
- hsa-miR-1301-3p
- hsa-miR-130b-3p
- hsa-miR-144-5p
- hsa-miR-146a-5p
- hsa-miR-146b-5p
- hsa-miR-148a-3p
- hsa-miR-181a-5p
- hsa-miR-181b-5p
- hsa-miR-181c-5p
- hsa-miR-181d-5p
- hsa-miR-182-5p
- hsa-miR-186-5p
- hsa-miR-190a-3p
- hsa-miR-193b-3p
- hsa-miR-196a-5p
- hsa-miR-19b-3p
- hsa-miR-23b-3p
- hsa-miR-24-3p
- hsa-miR-27a-3p
- hsa-miR-27b-3p
- hsa-miR-3133
- hsa-miR-3161
- hsa-miR-335-3p
- hsa-miR-335-5p
- hsa-miR-340-5p
- hsa-miR-3658
- hsa-miR-3671
- hsa-miR-377-5p
- hsa-miR-383-3p
- hsa-miR-410-3p
- hsa-miR-421
- hsa-miR-4251
- hsa-miR-4262
- hsa-miR-4280
- hsa-miR-4307
- hsa-miR-4729
- hsa-miR-4742-3p
- hsa-miR-484
- hsa-miR-488-3p
- hsa-miR-5047
- hsa-miR-5088-5p
- hsa-miR-520g-3p
- hsa-miR-520h
- hsa-miR-541-5p
- hsa-miR-556-3p
- hsa-miR-5586-5p
- hsa-miR-5696
- hsa-miR-579-3p
- hsa-miR-589-5p
- hsa-miR-599
- hsa-miR-603
- hsa-miR-607
- hsa-miR-6086
- hsa-miR-6504-3p
- hsa-miR-655-5p
- hsa-miR-664b-3p
- hsa-miR-6826-3p
- hsa-miR-7-1-3p
- hsa-miR-7-2-3p
- hsa-miR-7153-5p
- hsa-miR-7156-3p
